GO term: UDP-sugar diphosphatase activity
Species: Macaca mulatta
Database: Gene Ontology annotations
Description: Catalysis of the reaction: UDP-sugar + H2O = UMP + sugar 1-phosphate.
Identifier: GO:0008768
Parent terms: is a pyrophosphatase activity
Aspect: molecular function
Evidence codes: IEA electronic annotation

Genes annotated directly (2):
- NUDT14 (nudix hydrolase 14): enables, IEA
- NUDT22 (nudix hydrolase 22): enables, IEA
